Organism: Homo sapiens
Source: Harmonizome dataset DISEASES Curated Gene-Disease Association Evidence Scores
Set type: disease
Association: gene-disease associations by integrating evidence from manual literature curation
Measurement: association by literature curation

Genes (13):
AMELX, CNNM4, DLX3, DSPP, ENAM, FAM20A, KLK4, MMP20, ODAPH, ROGDI, SACK1H, SLC24A4, STIM1

Gene list: mouth disease
A gastrointestinal system disease that is located_in the mouth. (Human Disease Ontology, DOID_403)
